# regulation of membrane repolarization (GO:0060306)

Organism: Homo sapiens
Source: miEAA, GO Annotations mature

microRNAs (2):
hsa-miR-29b-3p, hsa-miR-30d-5p
